ZC3H12A
Homo sapiens, miEAA, miRTarBase mature

microRNAs (8):
- hsa-miR-3194-5p
- hsa-miR-4753-5p
- hsa-miR-9-5p
- hsa-miR-335-5p
- hsa-miR-6858-3p
- hsa-miR-575
- hsa-miR-4676-5p
- hsa-miR-3922-5p
